DEPDC1
Homo sapiens, miEAA, NPInter precursor

microRNAs (2):
- hsa-mir-30c-1
- hsa-mir-206
